Organism: Macaca mulatta
Source: Gene Ontology annotations
Aspect: biological process
Evidence codes: IBA biological aspect of ancestor; IEA electronic annotation; ISS sequence or structural similarity

Genes annotated directly (1):
- BGLAP (bone gamma-carboxyglutamate protein): involved in, ISS

Genes annotated directly: involved in, IEA (74):
- ADGRG1 (adhesion G protein-coupled receptor G1)
- AFG2A (AFG2 AAA ATPase homolog A)
- AIM2 (absent in melanoma 2)
- ANAPC7 (anaphase promoting complex subunit 7)
- APOD (apolipoprotein D)
- ARNT2 (aryl hydrocarbon receptor nuclear translocator 2)
- BAG6 (BAG cochaperone 6)
- BPTF (bromodomain PHD finger transcription factor)
- BRINP1 (BMP/retinoic acid inducible neural specific 1)
- CDK5RAP2 (CDK5 regulatory subunit associated protein 2)
- CIC (capicua transcriptional repressor)
- CLN5 (CLN5 lysosomal BMP synthase)
- COL4A1 (collagen type IV alpha 1 chain)
- CTNS (cystinosin, lysosomal cystine transporter)
- CX3CR1 (C-X3-C motif chemokine receptor 1)
- DHX37 (DEAH-box helicase 37)
- DIAPH1 (diaphanous related formin 1)
- DMBX1 (diencephalon/mesencephalon homeobox 1)
- DNAJC30 (DnaJ heat shock protein family (Hsp40) member C30)
- DSCAML1 (DS cell adhesion molecule like 1)
- EML1 (EMAP like 1)
- EOMES (eomesodermin)
- EPHA7 (EPH receptor A7)
- FOXG1 (forkhead box G1)
- FOXJ1 (forkhead box J1)
- GPR158 (G protein-coupled receptor 158)
- HES5 (hes family bHLH transcription factor 5)
- HSPG2 (heparan sulfate proteoglycan 2)
- IER3IP1 (immediate early response 3 interacting protein 1)
- KCNA1 (potassium voltage-gated channel subfamily A member 1)
- KDM4B (lysine demethylase 4B)
- LOC114676216 (uncharacterized LOC114676216)
- LOC702851
- MACO1 (macoilin 1)
- MACROD2 (mono-ADP ribosylhydrolase 2)
- MACROH2A2 (macroH2A.2 histone)
- MATCAP1 (microtubule associated tyrosine carboxypeptidase 1)
- MFSD2A (MFSD2 lysolipid transporter A, lysophospholipid)
- MINK1 (misshapen like kinase 1)
- NDUFS4 (NADH:ubiquinone oxidoreductase subunit S4)
- NFIB (nuclear factor I B)
- NKX2-1 (NK2 homeobox 1)
- NNAT (neuronatin)
- PCDH18 (protocadherin 18)
- PLXNB2 (plexin B2)
- POU3F1 (POU class 3 homeobox 1)
- POU3F2 (POU class 3 homeobox 2)
- POU3F3 (POU class 3 homeobox 3)
- POU3F4 (POU class 3 homeobox 4)
- PPT1 (palmitoyl-protein thioesterase 1)
- PROX1 (prospero homeobox 1)
- PTCH1 (patched 1)
- PTPN11 (protein tyrosine phosphatase non-receptor type 11)
- QARS1 (glutaminyl-tRNA synthetase 1)
- ROBO1 (roundabout guidance receptor 1)
- ROBO2 (roundabout guidance receptor 2)
- ROBO3 (roundabout guidance receptor 3)
- ROGDI (rogdi atypical leucine zipper)
- SCYL2 (SCY1 like pseudokinase 2)
- SETD1A (SET domain containing 1A, histone lysine methyltransferase)
- SHROOM4 (shroom family member 4)
- SLC1A1 (solute carrier family 1 member 1)
- SLC23A1 (solute carrier family 23 member 1)
- SLC6A17 (solute carrier family 6 member 17)
- SMG9 (SMG9 nonsense mediated mRNA decay factor)
- SOX6 (SRY-box transcription factor 6)
- TBC1D23 (TBC1 domain family member 23)
- TBR1
- TGFBR2 (transforming growth factor beta receptor 2)
- TUBGCP2 (tubulin gamma complex component 2)
- UFC1 (ubiquitin-fold modifier conjugating enzyme 1)
- UFM1 (ubiquitin fold modifier 1)
- UGP2 (UDP-glucose pyrophosphorylase 2)
- ZIC1 (Zic family member 1)

Genes annotated directly: involved in, IBA (44):
NOTO, SCT, JHY, PBX1, PBX3, CXCR4, GSX1, SOX3, LMTK1, DISC1, EMX1, NRCAM, CDK5R2, LOC114674748, AMIGO1, SOX11, AMIGO2, NRG1, LOC707602, PAX4, VAX2, MEIS1, RTN1, SOX4, SOX15,
LOC114675523, MEIS3, SIX3, SOX21, CHL1, NFASC, PBX4, MEIS2, PAX6, RTN3, AMIGO3, CNTN5, PBX2, CNTN1, RTN2, VAX1, GRHL2, EMX2, RTN4

Genes annotated directly: involved in, IBA; IEA (7):
TMX2, CDK5R1, NIPBL, MAST1, CHD8, ATXN1L, ATXN1

Genes annotated directly: involved in, IEA; IBA (4):
- ZNF335 (zinc finger protein 335)
- RAB3GAP1 (RAB3 GTPase activating protein catalytic subunit 1)
- GIT1 (GIT ArfGAP 1)
- GIT2 (GIT ArfGAP 2)

Further genes annotated to more specific terms (158):
ADAT2, AKNA, AQP1, ARL13B, ASCL1, ATF2, ATF5, BLOC1S6, BMP2, BMP4, BMP7, BTBD3, C11H12orf57, C3H21orf91, CBLN1, CCDC85C, CD3E, CEND1, CENPF, CHD5, CLP1, CNTNAP2, COQ8B, CSF1R, CTNNB1,
DAB2IP, DCT, DIXDC1, DLL1, DRAXIN, EFHC1, EGR2, EN1, EPHB2, EPHB3, ERBB4, FAIM2, FAT4, FEZF1, FEZF2, FOXB1, FOXC1, FOXP2, FUT1, FXR1, FZD3, FZD4, FZD6, GRID2, GSK3B,
GSX2, HESX1, HOOK3, HSPA5, HTR6, INHBA, KDM2B, KIF14, KIF26A, LAMB1, LHX1, LHX6, LHX8, LMX1A, LRP6, LRRK2, MCPH1, MDK, METTL14, MINDY4, NARS1, NAV2, NCAPG2, NDE1, NDEL1,
NDNF, NEUROD1, NEUROD2, NEUROG1, NEUROG2, NKX2-6, NOG, NRP2, NTRK2, NUMB, NUMBL, OGDH, OPHN1, OTX1, PAFAH1B1, PALS1, PCM1, PDSS2, PHACTR1, PHOX2B, PLCB1, PLXNA1, PLXNA3, PLXNA4, PROP1,
PTCHD1, PTF1A, RAC1, RAPGEF2, RELN, RORA, RTN4R, RTN4RL1, RTN4RL2, SALL1, SALL3, SEMA3A, SEMA3C, SEMA3D, SEMA3E, SEMA3G, SEMA4C, SEMA6B, SEZ6, SEZ6L, SEZ6L2, SHANK3, SHH, SLC6A4, SLIT2,
SMC2, SMC4, SMO, SRGAP2, SSBP3, SUN1, SUN2, SZT2, TAF1, TMEM108, TOX, TRAPPC9, TRNP1, TSKU, TTBK2, TUBA4A, TYRO3, UQCRQ, VPS51, WDR62, WHRN, WNT1, WNT2, WNT2B, WNT3,
WNT3A, WNT5A, WNT7A, WNT7B, WNT9B, ZIC3, ZMIZ1, ZNF365

GO term: brain development
The process whose specific outcome is the progression of the brain over time, from its formation to the mature structure. Brain development begins with patterning events in the neural tube and ends with the mature structure that is the center of thought and emotion. The brain is responsible for the coordination and control of bodily activities and the interpretation of information from the senses (sight, hearing, smell, etc.).
Identifier: GO:0007420
Parent terms: is a animal organ development; part of central nervous system development; part of head development
Child terms with annotated genes: ventricular system development (8); trigeminal sensory nucleus development (1); forebrain development (129); midbrain development (17); hindbrain development (45); midbrain-hindbrain boundary development (2); brain morphogenesis (8)
